GO term: endoribonuclease activity, cleaving siRNA-paired mRNA
Species: Rattus norvegicus
Database: Gene Ontology annotations
Description: Catalysis of the endonucleolytic cleavage of the mRNA in a double-stranded RNA molecule formed by the base pairing of an mRNA with an siRNA, yielding 5'-phosphomonoesters.
Identifier: GO:0070551
Parent terms: is a RNA endonuclease activity producing 5'-phosphomonoesters, hydrolytic mechanism
Aspect: molecular function
Evidence codes: IEA electronic annotation; ISO sequence orthology; ISS sequence or structural similarity

Genes annotated directly (1):
- Ago2 (argonaute RISC catalytic component 2): enables, IEA; ISS; ISO
